GO term: glial cell fate determination
Species: Mus musculus
Database: Gene Ontology annotations
Description: The cell fate determination process in which a cell becomes capable of differentiating autonomously into a glial cell regardless of its environment; upon determination, the cell fate cannot be reversed.
Identifier: GO:0007403
Parent terms: is a cell fate determination; part of glial cell fate commitment
Aspect: biological process
Evidence codes: IDA direct assay; IMP mutant phenotype

Genes annotated directly (3):
- Ctnnb1 (catenin beta 1): acts upstream of or within, IDA PMID:17706960
- Smarca4 (SWI/SNF related, matrix associated, actin dependent regulator of chromatin, subfamily a, member 4): acts upstream of or within, IMP (occurs in cerebral cortex; results in determination of glioblast) PMID:16330018
- Ntf3 (neurotrophin 3): acts upstream of or within, IMP PMID:10384880
